microRNA set: IGHMBP2
Species: Homo sapiens
Database: miEAA, NPInter mature

microRNAs (3):
hsa-miR-877-3p, hsa-miR-328-3p, hsa-miR-296-3p
